T helper cell, Thymus
Homo sapiens, CellMarker 2.0

Papers: Trib1 regulates T cell differentiation during chronic infection by restraining the effector program. The Journal of experimental medicine 2020 (PMID 32150623)
Tissue: Thymus
Condition: normal

Marker genes (2):
- CXCR5 (C-X-C motif chemokine receptor 5): review (PMID 32150623)
- CD4 (CD4 molecule): review (PMID 32150623)
